neuron fate commitment
Canis lupus familiaris, Gene Ontology annotations

The process in which the developmental fate of a cell becomes restricted such that it will develop into a neuron.

Identifier: GO:0048663
Synonyms: neuron lineage restriction; neuronal lineage restriction
Parent terms: is a cell fate commitment; part of neuron differentiation
Child terms with annotated genes: noradrenergic neuron fate commitment (1); forebrain neuron fate commitment (1); neuron fate specification (8); inner ear receptor cell fate commitment (1); ventral spinal cord interneuron fate commitment (2)
Aspect: biological process
Evidence codes: IBA biological aspect of ancestor; IEA electronic annotation

Genes annotated directly (6):
- CHRD (chordin): involved in, IEA
- EPOP (elongin BC and polycomb repressive complex 2 associated protein): involved in, IBA; IEA
- ATOH1 (atonal bHLH transcription factor 1): involved in, IBA
- ASCL1 (achaete-scute family bHLH transcription factor 1): involved in, IEA
- ATOH7 (atonal bHLH transcription factor 7): involved in, IBA
- POU3F2 (POU class 3 homeobox 2): involved in, IEA

Further genes annotated to more specific terms (9):
- POU4F1 (POU class 4 homeobox 1)
- DLL4 (delta like canonical Notch ligand 4)
- SMAD4 (SMAD family member 4)
- ISL2 (ISL LIM homeobox 2)
- JAG2 (jagged canonical Notch ligand 2)
- PRDM12 (PR/SET domain 12)
- TBR1 (T-box brain transcription factor 1)
- ISL1 (ISL LIM homeobox 1)
- MNX1 (motor neuron and pancreas homeobox 1)
